Organism: Xenopus tropicalis
Source: Alliance of Genome Resources disease annotations
Evidence codes: IEA electronic annotation

Associated genes (1):
- top3a (DNA topoisomerase III alpha): implicated via orthology, IEA based on TOP3A (Hsa)

Disease: autosomal recessive progressive external ophthalmoplegia with mitochondrial DNA deletions 5
A chronic progressive external ophthalmoplegia that has material basis in homozygous or compound heterozygous mutation in the TOP3A gene on chromosome 17p11.2.
Identifier: DOID:0111524
Synonyms: PEOB5; progressive external ophthalmoplegia, autosomal recessive 5
Parent terms: is a Progressive External Ophthalmoplegia with Mitochondrial DNA Deletions, Autosomal Recessive
